rhizomelic chondrodysplasia punctata type 1
Drosophila melanogaster, Alliance of Genome Resources disease annotations

A rhizomelic chondrodysplasia punctata that has material basis in autosomal recessive inheritance of homozygous or compound heterozygous mutation in the PEX7 gene on chromosome 6q23.3.

Identifier: DOID:0110851
Synonyms: CDPR; Chondrodystrophia calcificans punctata; PBD9; Peroxisome Biogenesis Disorder 9; RCDP1
Parent terms: is a rhizomelic chondrodysplasia punctata
Evidence codes: IEA electronic annotation

Associated genes (1):
- Pex7 (Peroxin 7): implicated via orthology, IEA based on PEX7 (Hsa), Pex7 (Mmu)
